# protein peptidyl-prolyl isomerization (GO:0000413)

Organism: Mus musculus
Source: miEAA, GO Annotations indirect mature

microRNAs (38):
- mmu-miR-876-5p
- mmu-miR-3089-5p
- mmu-miR-1192
- mmu-miR-10b-5p
- mmu-miR-34b-5p
- mmu-miR-298-5p
- mmu-miR-1199-5p
- mmu-miR-10a-5p
- mmu-miR-665-3p
- mmu-miR-339-5p
- mmu-miR-425-5p
- mmu-miR-301b-3p
- mmu-miR-3084-3p
- mmu-miR-19b-3p
- mmu-miR-34a-5p
- mmu-miR-17-5p
- mmu-miR-34c-5p
- mmu-miR-26a-5p
- mmu-miR-804
- mmu-miR-495-3p
- mmu-miR-706
- mmu-miR-5107-5p
- mmu-miR-129-5p
- mmu-miR-181a-5p
- mmu-miR-449b
- mmu-miR-340-5p
- mmu-miR-15a-5p
- mmu-miR-324-3p
- mmu-miR-24-3p
- mmu-miR-449a-5p
- mmu-miR-292a-5p
- mmu-miR-1195
- mmu-miR-5135
- mmu-miR-709
- mmu-miR-290a-5p
- mmu-miR-30b-3p
- mmu-miR-149-5p
- mmu-miR-449c-5p
